Organism: Caenorhabditis elegans
Source: WormEnrichr library GO Biological Process 2018
Set type: genes annotated to a Gene Ontology biological process

Genes (13):
npp-8, npp-10, rae-1, npp-14, xpo-7, xpo-2, hsp-90, npp-11, npp-4, ran-5, npp-7, par-5, npp-15

Gene set: nuclear export (GO:0051168)
